# Accumulation of lipid droplets in small-bowel enterocytes

Organism: Homo sapiens
Source: Human Phenotype Ontology gene annotations

Genes with this phenotype in their diseases (1):
- SAR1B (secretion associated Ras related GTPase 1B): chylomicron retention disease (OMIM:246700)

Identifier: HP:0034787
Parent terms: is a Abnormal small intestinal mucosa morphology
